Compound: Kinome_1313
Species: Homo sapiens
Database: DSigDB
Evidence: kinase inhibitor profiling, Roche panel

Targets (2):
- CDK8 (cyclin dependent kinase 8): Ki 2.51189 nM
- CSNK1A1 (casein kinase 1 alpha 1): Ki 7.94328 nM
